Organism: Mus musculus
Source: DIANA-TarBase v9

Targets supported by HITS-CLIP (2):
Golt1b, Aff4

microRNA: mmu-miR-8107
